# PMC9046280-41467 2022 29963 MOESM8 ESM.xlsx-Supplementary Fig 4B-Genes Annotated To Enhancers Bound By ASCL1 ChIP And Lost Expression In 42D K D ASCL1 ASCL1

Organism: Homo sapiens
Source: Enrichr library Rummagene transcription factors
Set type: gene sets mined from supplementary tables of open-access papers
Resource: https://rummagene.com/

Genes (268):
ACER2, ACKR3, ACOT4, ACOXL, ACSL5, ADAM12, ADAMTS14, ALG10, ALG10B, ANO1, ANO9, ARC, ARHGAP42, ASIC4, ATP8B4, B3GLCT, BARX1, BMP7, BNC2, CACNA1B, CACNA1E, CADM1, CALML4, CBFA2T3, CCDC169-SOHLH2,
CDH13, CDH4, CEACAM1, CEACAM5, CEACAM6, CEACAM7, CHGA, CHSY3, CLEC2L, CLIC5, CMTM8, CNTN5, COL12A1, COL13A1, COL26A1, COLEC12, CPED1, CPLX2, CPM, CPXM1, CTAGE1, CTAGE15, CTAGE4, CTAGE6, CTAGE8,
CTAGE9, CTNND2, CYBA, CYP1A2, CYP26A1, DAB1, DCBLD2, DENND1B, DEPTOR, DRC5, DTX1, ECEL1, EDA2R, EFCAB5, EFNB1, EMX1, EPAS1, EPHB1, EPHB6, EPHX1, ERMP1, ETV1, EXPH5, FAM20C, FBN2,
FCN1, FCN2, FGF22, FIBCD1, FLT1, FZD1, GALNT13, GALNT16, GALNT18, GDA, GJC1, GLB1L2, GLDN, GLI2, GP1BB, GPRIN2, GRIK3, GRIK4, GRIN2A, GRM4, HFM1, HK3, HLA-DRA, HPDL, HRH2,
HS3ST4, HS3ST5, HS6ST1, IHO1, INSIG1, ITGA11, ITGB3, ITGB4, JAKMIP1, KCNH8, KCNJ12, KCNJ18, KCNK3, KIF26A, KLHDC7A, LANCL3, LBR, LHX3, LHX6, LMO1, LPCAT4, LPL, LRATD1, LRP4, LRP8,
LRRC4C, LRRTM3, LRRTM4, LTBP1, LUZP2, MBOAT1, MDGA1, MEGF11, MGAT5, MIA2, MKX, MMP16, MSLN, MYADML2, MYO1H, NANOS1, NEUROG3, NFIX, NGF, NID1, NINL, NKAIN2, NKAIN3, NMBR, NMU,
NOG, NPTX1, NR4A2, NRG3, NRP2, NTRK2, OBP2A, OBP2B, ONECUT1, OR1F1, OR1F2P, PAK1, PALD1, PAPLN, PAX2, PAX5, PAX7, PCDH10, PCOLCE2, PCSK2, PDE10A, PDZRN4, PIK3R4, PITPNM1, PKLR,
PLD4, PLEK2, PLXNA2, PLXNC1, PNMA3, POU6F1, PREX1, PRIMA1, PRXL2A, PSG1, PSG3, PSG4, PSG6, PSG7, PSG8, PSG9, PTGDR2, PTH1R, PTPRK, QRFP, RALYL, RARRES2, RASD1, RBP3, RET,
RHCG, RIPPLY3, ROR2, SCARA3, SCN5A, SEMA4D, SEZ6, SFRP5, SFTPD, SGPP1, SHISA8, SLC10A4, SLC1A3, SLC22A14, SLC24A3, SLC24A4, SLC34A2, SLC38A3, SLC39A10, SLC4A4, SLC4A7, SLC51A, SLC7A9, SLCO4A1, SLFN11,
SLFN13, SMTNL2, SNED1, SOCS3, SOHLH2, SORCS2, SORL1, SOX2, SOX8, SP5, SPRN, SSTR5, SSUH2, STMN2, SULF2, SULT1B1, SUSD3, SYK, TAPT1, TBC1D10C, TBX21, TCF7L1, TENM2, TLCD4, TLR5,
TMEM119, TMPPE, TMTC2, TNNT2, TNS1, TOX, TTC34, TUBB6, TWSG1, UNC5A, VWA2, VWA5B1, WNT11, WNT7A, ZBTB7C, ZDHHC13, ZDHHC21, ZNF521

Study: PMC9046280
